# LINC00442

Organism: Homo sapiens
Source: Enrichr library lncHUB lncRNA Co-Expression
Set type: genes whose expression correlates most with the named gene across public RNA-seq samples
Resource: https://amp.pharm.mssm.edu/lnchub/

Genes (100):
SIX1 PAX1 PATE2 QRICH2 DEFB131A NEUROG2 VASH2 OR8B12 ELOA3P TMEM213 TNXB FOXI1 PLTP IQCF2 CPA5 TMEM61 KRTAP19-6 USP17L28 KRTAP5-11 SEMG2 KATNAL2 OR10C1 FBN3 ELOA2 STAP1
USP17L24 CCDC3 OR13C8 ATP6V0A4 BARHL2 CD248 SCARA5 CLEC3B USP17L18 USP17L26 MRGPRG NTF4 OR4X1 OR8U3 EDDM3A USP17L13 PATE4 USP17L19 USP17L22 DIPK2A OR1S1 OR5W2 USP17L5 SCPEP1 USP17L20
USP17L21 USP17L27 KRTAP22-2 USP17L17 SERTAD4 NKX2-4 CHCT1 ZAR1L PATE3 MEIG1 OR6K6 CLCNKB ATP6V0D2 CIMAP1A CYP4F8 USP17L23 OXGR1 USP17L10 GRXCR1 TMEM101 USP17L12 ATP6V1G3 CLCNKA STPG2 DBI
USP17L29 SEMG1 STOX1 SPINK2 PATE1 OR1S2 BSND GALNT17 USP17L30 CLNK USP17L11 USP17L25 OR14J1 IFNA4 LRRC10 ELOA3DP EXOSC7 LOC107983987 OR10AG1 ELOA3BP ATP6V1B1 FOXC1 CLDN8 MESP2 CCDC144NL
